Organism: Candida tropicalis MYA-3404
Source: Gene Ontology annotations
Aspect: molecular function
Evidence codes: IEA electronic annotation

Genes annotated directly (1):
- CTRG_00781: enables, IEA

GO term: ribonuclease P activity
Catalysis of the endonucleolytic cleavage of RNA, removing 5' extra nucleotides from tRNA precursor.
Identifier: GO:0004526
Synonyms: RNase P; tRNA 5' leader endonuclease activity
Parent terms: is a tRNA-specific ribonuclease activity; is a RNA endonuclease activity producing 5'-phosphomonoesters, hydrolytic mechanism
